Organism: Homo sapiens
Source: Probes & Drugs

Targets (6):
- L3MBTL1 (L3MBTL histone methyl-lysine binding protein 1): biochemical pActivity 6.45
- NSD2 (nuclear receptor binding SET domain protein 2): biochemical pActivity 4.99
- ABL1 (ABL proto-oncogene 1, non-receptor tyrosine kinase): biochemical pActivity 7.76
- AMPC: biochemical pActivity 4.4
- RIN1 (Ras and Rab interactor 1): biochemical pActivity 7.76
- GAA (alpha glucosidase): biochemical pActivity 6.5

Compound: PD147953
